nuclear RNA surveillance
Arabidopsis thaliana, Gene Ontology annotations

A process that identifies and degrades defective or aberrant RNAs within the nucleus.

Identifier: GO:0071027
Synonyms: nuclear aberrant RNA catabolic process; nuclear RNA quality control
Parent terms: is a RNA surveillance
Child terms with annotated genes: nuclear mRNA surveillance (9); nuclear polyadenylation-dependent rRNA catabolic process (9); nuclear polyadenylation-dependent snoRNA catabolic process (3); nuclear polyadenylation-dependent snRNA catabolic process (3); TRAMP-dependent tRNA surveillance pathway (7); nuclear polyadenylation-dependent CUT catabolic process (3); antisense RNA transcript catabolic process (3); RNA polymerase II transcription initiation surveillance (2)
Aspect: biological process
Evidence codes: IEA electronic annotation

Genes annotated directly (1):
- RRP41 (3'-5'-exoribonuclease family protein): involved in, IEA

Further genes annotated to more specific terms (16):
- AT1G54440 (Polynucleotidyl transferase, ribonuclease H fold protein with HRDC domain-containing protein)
- AT1G60080 (3'-5'-exoribonuclease family protein)
- AT2G07110 (exosome complex exonuclease RRP46-like protein)
- AT2G32415 (Polynucleotidyl transferase, ribonuclease H fold protein with HRDC domain-containing protein)
- AT3G46210 (Ribosomal protein S5 domain 2-like superfamily protein)
- AT5G35910 (Polynucleotidyl transferase, ribonuclease H fold protein with HRDC domain-containing protein)
- CER7 (3'-5'-exoribonuclease family protein)
- EMB1895 (ARM repeat superfamily protein)
- EMB2763 (ribonuclease II family protein)
- MAGO (mago nashi family protein)
- RRP4 (ribosomal RNA processing 4)
- RRP41L (3'-5'-exoribonuclease family protein)
- RRP45a (ribonuclease PH45A)
- SIEL (ARM repeat superfamily protein)
- XRN2 (exoribonuclease 2)
- XRN3 (5'-3' exoribonuclease 3)
